# velocardiofacial syndrome

Organism: Drosophila melanogaster
Source: Alliance of Genome Resources disease annotations
Evidence codes: IEA electronic annotation

A chromosomal deletion disease that has material basis in da 1.5- to 3.0-Mb hemizygous deletion of chromosome 22q11.2 and that is characterized by variable developmental problems and schizoid features. Haploinsufficiency of the TBX1 gene in particular is responsible for most of the physical malformations.

Associated genes (9):
- esn (espinas): implicated via orthology, IEA based on Prickle1 (Mmu)
- org-1 (optomotor-blind-related-gene-1): implicated via orthology, IEA based on TBX1 (Hsa), Tbx1 (Mmu), tbx1 (Dre)
- rl (rolled): implicated via orthology, IEA based on Mapk1 (Mmu)
- sog (short gastrulation): implicated via orthology, IEA based on Chrd (Mmu)
- Ufd1 (Ubiquitin fusion-degradation 1-like): implicated via orthology, IEA based on ufd-1 (Cel)
- Es2 (Es2): implicated via orthology, IEA based on ess-2 (Cel)
- Crk (Crk oncogene): implicated via orthology, IEA based on Crkl (Mmu)
- pk (prickle): implicated via orthology, IEA based on Prickle1 (Mmu)
- SIDL (Shal Interactor of Di-Leucine Motif): implicated via orthology, IEA based on Trappc10 (Mmu)

Identifier: DOID:12583
Synonyms: CHROMOSOME 22q11.2 DELETION SYNDROME; conotruncal anomaly face syndrome/velocardiofacial syndrome; deletion 22q11.2 syndrome; Shprintzen syndrome; Shprintzen VCF syndrome; VCFS
Parent terms: is a 22q11 Deletion Syndrome
